# mmu-miR-30e-3p

Organism: Mus musculus
Source: DIANA-TarBase v9

Targets supported by HITS-CLIP (96):
- Aak1 (AP2 associated kinase 1)
- Ank (progressive ankylosis)
- Ap3b1 (adaptor-related protein complex 3, beta 1 subunit)
- Arb2a (ARB2 cotranscriptional regulator A)
- Atg4d (autophagy related 4D, cysteine peptidase)
- Atp2a2 (ATPase, Ca++ transporting, cardiac muscle, slow twitch 2)
- Bdh1 (3-hydroxybutyrate dehydrogenase, type 1)
- Bltp1 (bridge-like lipid transfer protein family member 1)
- Bod1 (biorientation of chromosomes in cell division 1)
- C1galt1 (core 1 synthase, glycoprotein-N-acetylgalactosamine 3-beta-galactosyltransferase, 1)
- C9orf72 (C9orf72, member of C9orf72-SMCR8 complex)
- Ca8 (carbonic anhydrase 8)
- Camk2d (calcium/calmodulin-dependent protein kinase II, delta)
- Cav1 (caveolin 1, caveolae protein)
- Ciart (circadian associated repressor of transcription)
- Clcf1 (cardiotrophin-like cytokine factor 1)
- Coq6 (coenzyme Q6 monooxygenase)
- Corin (corin, serine peptidase)
- Csgalnact2 (chondroitin sulfate N-acetylgalactosaminyltransferase 2)
- Csk (c-src tyrosine kinase)
- Decr1 (2,4-dienoyl CoA reductase 1, mitochondrial)
- Dennd5b (DENN domain containing 5B)
- Dicer1 (dicer 1, ribonuclease type III)
- Dis3l (DIS3 like exosome 3'-5' exoribonuclease)
- Dnajb14 (DnaJ heat shock protein family (Hsp40) member B14)
- Dnajc18 (DnaJ heat shock protein family (Hsp40) member C18)
- Dsp (desmoplakin)
- Dst (dystonin)
- Dstyk (dual serine/threonine and tyrosine protein kinase)
- Ecpas (Ecm29 proteasome adaptor and scaffold)
- Fam120a (family with sequence similarity 120, member A)
- Fbxo40 (F-box protein 40)
- Fbxw2 (F-box and WD-40 domain protein 2)
- Flad1 (flavin adenine dinucleotide synthetase 1)
- Fndc3a (fibronectin type III domain containing 3A)
- Gigyf1 (GRB10 interacting GYF protein 1)
- Hipk1 (homeodomain interacting protein kinase 1)
- Hk2 (hexokinase 2)
- Hmcn1 (hemicentin 1)
- Hsdl2 (hydroxysteroid dehydrogenase like 2)
- Hspa4l (heat shock protein 4 like)
- Itpripl2 (inositol 1,4,5-triphosphate receptor interacting protein-like 2)
- Kcnk3 (potassium channel, subfamily K, member 3)
- Kif5b (kinesin family member 5B)
- Klhdc10 (kelch domain containing 10)
- Mcl1 (myeloid cell leukemia sequence 1)
- Meis2 (Meis homeobox 2)
- Mib1 (MIB E3 ubiquitin protein ligase 1)
- Mrpl13 (mitochondrial ribosomal protein L13)
- Mrpl45 (mitochondrial ribosomal protein L45)
- Mrrf (mitochondrial ribosome recycling factor)
- Ncoa6 (nuclear receptor coactivator 6)
- Ndrg3 (N-myc downstream regulated gene 3)
- Nedd4 (neural precursor cell expressed, developmentally down-regulated 4)
- Neurl4 (neuralized E3 ubiquitin protein ligase 4)
- Nfkbia (nuclear factor of kappa light polypeptide gene enhancer in B cells inhibitor, alpha)
- Obscn (obscurin, cytoskeletal calmodulin and titin-interacting RhoGEF)
- Ogt (O-linked N-acetylglucosamine (GlcNAc) transferase (UDP-N-acetylglucosamine:polypeptide-N-acetylglucosaminyl transferase))
- Otud4 (OTU domain containing 4)
- Pakap (paralemmin A kinase anchor protein)
- Patl1 (protein associated with topoisomerase II homolog 1 (yeast))
- Pgd (phosphogluconate dehydrogenase)
- Phtf2 (putative homeodomain transcription factor 2)
- Piezo1 (piezo-type mechanosensitive ion channel component 1)
- Ppip5k2 (diphosphoinositol pentakisphosphate kinase 2)
- Ppm1f (protein phosphatase 1F (PP2C domain containing))
- Ppm1j (protein phosphatase 1J)
- Ppp1r12c (protein phosphatase 1, regulatory subunit 12C)
- Ppp1r3a (protein phosphatase 1, regulatory subunit 3A)
- Pptc7 (PTC7 protein phosphatase homolog)
- Prkar1a (protein kinase, cAMP dependent regulatory, type I, alpha)
- Prkd3 (protein kinase D3)
- Prpf18 (pre-mRNA processing factor 18)
- Pum2 (pumilio RNA-binding family member 2)
- Rab11fip5 (RAB11 family interacting protein 5 (class I))
- Rnf19a (ring finger protein 19A)
- Rnf214 (ring finger protein 214)
- Rock1 (Rho-associated coiled-coil containing protein kinase 1)
- Scn5a (sodium channel, voltage-gated, type V, alpha)
- Slc44a1 (solute carrier family 44, member 1)
- Smcr8 (Smith-Magenis syndrome chromosome region, candidate 8 homolog (human))
- St7 (suppression of tumorigenicity 7)
- Sub1 (SUB1 homolog, transcriptional regulator)
- Suz12 (SUZ12 polycomb repressive complex 2 subunit)
- Svil (supervillin)
- Synpo2l (synaptopodin 2-like)
- Thsd7a (thrombospondin, type I, domain containing 7A)
- Tln1 (talin 1)
- Tmem168 (transmembrane protein 168)
- Tmod1 (tropomodulin 1)
- Trib2 (tribbles pseudokinase 2)
- Ttc3 (tetratricopeptide repeat domain 3)
- Ttn (titin)
- Usp19 (ubiquitin specific peptidase 19)
- Yipf6 (Yip1 domain family, member 6)
- Zfp251 (zinc finger protein 251)

Targets supported by HITS-CLIP, qCLASH (1):
Kdm5a

Targets supported by qCLASH (5):
Bptf, Ctso, Hnrnpu, Rictor, Smarcc1
